Organism: Mus musculus
Source: TFLink, small- and large-scale evidence

Targets (13):
Cd1d1 Csf1r Dntt Epha7 Fcer1a Fcer1g Fli1 Flii Il3 Lyl1 Rhox5 Tal1 Tollip

Transcription factor: Efna2 (ephrin A2)
